ceramide transport (GO:0035627)
Mus musculus, miEAA, GO Annotations indirect mature

microRNAs (9):
- mmu-miR-374b-5p
- mmu-miR-669f-3p
- mmu-miR-344e-3p
- mmu-miR-694
- mmu-miR-410-3p
- mmu-miR-369-3p
- mmu-miR-129-5p
- mmu-miR-3108-5p
- mmu-miR-344d-3p
